Organism: Homo sapiens
Source: Harmonizome dataset HMDB Metabolites of Enzymes
Set type: metabolite
Association: protein-metabolite associations by manual literature curation
Measurement: association by literature curation

Genes (34):
- APOA1 (apolipoprotein A1)
- APOA4 (apolipoprotein A4)
- APOA5 (apolipoprotein A5)
- APOB (apolipoprotein B)
- APOC3 (apolipoprotein C3)
- APOE (apolipoprotein E)
- CD36 (CD36 molecule (CD36 blood group))
- CEL (carboxyl ester lipase)
- CES1 (carboxylesterase 1)
- CETP (cholesteryl ester transfer protein)
- CPT1A (carnitine palmitoyltransferase 1A)
- CPT1B (carnitine palmitoyltransferase 1B)
- CPT2 (carnitine palmitoyltransferase 2)
- DGAT1 (diacylglycerol O-acyltransferase 1)
- DGAT2 (diacylglycerol O-acyltransferase 2)
- LIPA (lipase A, lysosomal acid type)
- LIPC (lipase C, hepatic type)
- LIPE (lipase E, hormone sensitive type)
- LIPF (lipase F, gastric type)
- LIPG (lipase G, endothelial type)
- LPL (lipoprotein lipase)
- MGLL (monoglyceride lipase)
- MOGAT1 (monoacylglycerol O-acyltransferase 1)
- MOGAT2 (monoacylglycerol O-acyltransferase 2)
- MOGAT3 (monoacylglycerol O-acyltransferase 3)
- MTTP (microsomal triglyceride transfer protein)
- P4HB (prolyl 4-hydroxylase subunit beta)
- PLB1 (phospholipase B1)
- PNLIP (pancreatic lipase)
- PNLIPRP1 (pancreatic lipase related protein 1)
- PNLIPRP2 (pancreatic lipase related protein 2 (gene/pseudogene))
- PNPLA3 (patatin like domain 3, 1-acylglycerol-3-phosphate O-acyltransferase)
- PNPLA4 (patatin like domain 4, phospholipase and triacylglycerol lipase)
- SLC27A1 (solute carrier family 27 member 1)

Set: TG(20:3(5Z,8Z,11Z)/22:5(7Z,10Z,13Z,16Z,19Z)/22:6(4Z,7Z,10Z,13Z,16Z,19Z))
Link: http://www.hmdb.ca/metabolites/HMDB51371
